Relations of Homo sapiens RHBDD2 in MSigDB transcription factor motif sets, through Pathway Commons

RHBDD2 has its expression controlled by FOXA1; SP1.